Set: GOBP_RESPIRATORY_CHAIN_COMPLEX_IV_ASSEMBLY
Species: Homo sapiens
Database: MSigDB 2026.2.Hs, GO biological process
Description: respiratory chain complex IV assembly
Exact source: GO:0008535

Members (33):
- BCS1L (BCS1 ubiquinol-cytochrome c reductase complex chaperone)
- CEP89 (centrosomal protein 89)
- CMC1 (C-X9-C motif containing 1)
- COA1 (cytochrome c oxidase assembly factor 1)
- COA3 (cytochrome c oxidase assembly factor 3)
- COA4 (cytochrome c oxidase assembly factor 4 homolog)
- COA5 (cytochrome c oxidase assembly factor 5)
- COA6 (cytochrome c oxidase assembly factor 6)
- COA7 (cytochrome c oxidase assembly factor 7)
- COA8 (cytochrome c oxidase assembly factor 8)
- COX10 (cytochrome c oxidase assembly factor heme A:farnesyltransferase COX10)
- COX11 (cytochrome c oxidase copper chaperone COX11)
- COX14 (cytochrome c oxidase assembly factor COX14)
- COX16 (cytochrome c oxidase assembly factor COX16)
- COX17 (cytochrome c oxidase copper chaperone COX17)
- COX18 (cytochrome c oxidase assembly factor COX18)
- COX19 (cytochrome c oxidase assembly factor COX19)
- COX20 (cytochrome c oxidase assembly factor COX20)
- FASTKD3 (FASTK mitochondrial RNA regulator 3)
- MT-CO3 (mitochondrially encoded cytochrome c oxidase III)
- PET100 (PET100 cytochrome c oxidase chaperone)
- PET117 (PET117 cytochrome c oxidase chaperone)
- PNKD (PNKD metallo-beta-lactamase domain containing)
- SCO1 (synthesis of cytochrome C oxidase 1)
- SCO2 (synthesis of cytochrome C oxidase 2)
- SLC25A46 (solute carrier family 25 member 46)
- SMIM20 (small integral membrane protein 20)
- STMP1 (short transmembrane mitochondrial protein 1)
- SURF1 (SURF1 cytochrome c oxidase assembly factor)
- TIMM21 (translocase of inner mitochondrial membrane 21)
- TMEM223 (transmembrane protein 223)
- UQCC5 (ubiquinol-cytochrome c reductase complex assembly factor 5)
- UQCC6 (ubiquinol-cytochrome c reductase complex assembly factor 6)
